# Seronegative rheumatoid arthritis

Organism: Homo sapiens
Source: DisGeNET, all sources
Class: Disease or Syndrome

Score below 0.1, mostly text-mined (12):
- CRYGD (crystallin gamma D)
- ACR (acrosin)
- CD19 (CD19 molecule)
- CD27 (CD27 molecule)
- DPP4 (dipeptidyl peptidase 4)
- HLA-DRB3 (major histocompatibility complex, class II, DR beta 3)
- CXCL8 (C-X-C motif chemokine ligand 8)
- IRF5 (interferon regulatory factor 5)
- PRTN3 (proteinase 3)
- CCL2 (C-C motif chemokine ligand 2)
- TNF (tumor necrosis factor)
- ZAP70 (zeta chain of T cell receptor associated protein kinase 70)

UMLS: C0409652
